Organism: Canis lupus familiaris
Source: Gene Ontology annotations
Aspect: biological process
Evidence codes: IEA electronic annotation

Genes annotated directly (1):
- PLXND1 (plexin D1): involved in, IEA

GO term: synaptic target recognition
The process in which a neuronal cell in a multicellular organism interprets signals produced by potential target cells, with which it may form synapses.
Identifier: GO:0008039
Synonyms: neuronal targeting
Parent terms: is a neuron recognition
